# Bidirectional tachycardia

Organism: Homo sapiens
Source: Enrichr library Rare Diseases AutoRIF Gene Lists
Set type: genes associated with a disease
Resource: https://amp.pharm.mssm.edu/geneshot/

Genes (13):
- APCS (amyloid P component, serum)
- CALM1 (calmodulin 1)
- CASQ2 (calsequestrin 2)
- CHIA (chitinase acidic)
- DAO (D-amino acid oxidase)
- KCNJ2 (potassium inwardly rectifying channel subfamily J member 2)
- MAL (mal, T cell differentiation protein (MAL blood group))
- NODAL (nodal growth differentiation factor)
- RYR1 (ryanodine receptor 1)
- RYR2 (ryanodine receptor 2)
- RYR3 (ryanodine receptor 3)
- TG (thyroglobulin)
- TRDN (triadin)
